Organism: Homo sapiens
Source: Harmonizome dataset Reactome Pathways 2024
Set type: pathway
Association: protein-pathway associations from curated pathways
Measurement: association by literature curation

Genes (9):
- AGO2 (argonaute RISC catalytic component 2)
- AGO1 (argonaute RISC component 1)
- TNRC6C (trinucleotide repeat containing adaptor 6C)
- TNRC6B (trinucleotide repeat containing adaptor 6B)
- CDH11 (cadherin 11)
- AGO4 (argonaute RISC component 4)
- AGO3 (argonaute RISC catalytic component 3)
- TNRC6A (trinucleotide repeat containing adaptor 6A)
- MOV10 (Mov10 RNA helicase)

Gene list: Regulation of CDH11 mRNA translation by microRNAs
Link: https://reactome.org/PathwayBrowser/#/R-HSA-9759811
